Organism: Pseudomonas aeruginosa PAO1
Source: Gene Ontology annotations
Aspect: biological process
Evidence codes: IMP mutant phenotype

Genes annotated directly (1):
- PA1261 (transcriptional regulator): involved in, IMP PMID:27145750

GO term: positive regulation of amino acid transport
Any process that activates, maintains or increases the frequency, rate or extent of the directed movement of amino acids into, out of or within a cell, or between cells, by means of some agent such as a transporter or pore.
Identifier: GO:0051957
Synonyms: positive regulation of amino acid transmembrane transport; up regulation of amino acid transport; up-regulation of amino acid transport; upregulation of amino acid transport
Parent terms: is a positive regulation of amine transport; is a regulation of amino acid transport
Regulates: positively regulates amino acid transport
